microRNA set: NME1-NME2
Species: Homo sapiens
Database: miEAA, miRTarBase mature

microRNAs (30):
hsa-miR-7703, hsa-miR-6512-3p, hsa-miR-4257, hsa-miR-4486, hsa-miR-1292-3p, hsa-miR-6511a-5p, hsa-miR-508-5p, hsa-miR-558, hsa-miR-3612, hsa-miR-4793-3p, hsa-miR-6086, hsa-miR-939-3p, hsa-miR-1247-3p, hsa-miR-766-3p, hsa-miR-4649-5p, hsa-miR-6720-5p, hsa-miR-377-5p, hsa-miR-650, hsa-miR-6729-5p, hsa-miR-2467-3p, hsa-miR-6849-3p, hsa-miR-4710, hsa-miR-7855-5p, hsa-miR-1910-3p, hsa-miR-3160-3p,
hsa-miR-661, hsa-miR-1827, hsa-miR-4487, hsa-miR-4252, hsa-miR-1273c
